Organism: Homo sapiens
Source: Enrichr library Rummagene transcription factors
Set type: gene sets mined from supplementary tables of open-access papers
Resource: https://rummagene.com/

Genes (54):
- IL7R (interleukin 7 receptor)
- BIRC8 (baculoviral IAP repeat containing 8)
- FGFR3 (fibroblast growth factor receptor 3)
- CUX1 (cut like homeobox 1)
- BCOR (BCL6 corepressor)
- TNFRSF17 (TNF receptor superfamily member 17)
- IDH1 (isocitrate dehydrogenase (NADP(+)) 1)
- LYN (LYN proto-oncogene, Src family tyrosine kinase)
- RET (ret proto-oncogene)
- KMT2A (lysine methyltransferase 2A)
- CREBBP (CREB binding lysine acetyltransferase)
- EWSR1 (EWS RNA binding protein 1)
- CDKN2B (cyclin dependent kinase inhibitor 2B)
- MEN1 (menin 1)
- SBDS (SBDS ribosome maturation factor)
- FANCF (FA complementation group F)
- GSTM5 (glutathione S-transferase mu 5)
- MAP2K4 (mitogen-activated protein kinase kinase 4)
- CALR (calreticulin)
- U2AF1 (U2 small nuclear RNA auxiliary factor 1)
- JAK3 (Janus kinase 3)
- NBN (nibrin)
- FLT4 (fms related receptor tyrosine kinase 4)
- PC (pyruvate carboxylase)
- ARHGAP26 (Rho GTPase activating protein 26)
- CDKN2A (cyclin dependent kinase inhibitor 2A)
- ETS1 (ETS proto-oncogene 1, transcription factor)
- GSTM1 (glutathione S-transferase mu 1)
- BCL10 (BCL10 immune signaling adaptor)
- PHOX2B (paired like homeobox 2B)
- XIAP (X-linked inhibitor of apoptosis)
- NOTCH1 (notch receptor 1)
- ERBB3 (erb-b2 receptor tyrosine kinase 3)
- BRCA2 (BRCA2 DNA repair associated)
- STXBP2 (syntaxin binding protein 2)
- PMS2 (PMS1 homolog 2, mismatch repair system component)
- MECOM (MDS1 and EVI1 complex locus)
- SH2D1A (SH2 domain containing 1A)
- HDAC2 (histone deacetylase 2)
- EED (embryonic ectoderm development)
- AURKA (aurora kinase A)
- MSH2 (mutS homolog 2)
- PTEN (phosphatase and tensin homolog)
- DNM2 (dynamin 2)
- RAD51 (RAD51 recombinase)
- NUP98 (nucleoporin 98 and 96 precursor)
- CD22 (CD22 molecule)
- GNA13 (G protein subunit alpha 13)
- CDK12 (cyclin dependent kinase 12)
- BCR (BCR activator of RhoGEF and GTPase)
- TRAF3 (TNF receptor associated factor 3)
- SMC3 (structural maintenance of chromosomes 3)
- TET2 (tet methylcytosine dioxygenase 2)
- STAT5A (signal transducer and activator of transcription 5A)

Gene list: PMC8503644-DataSheet 1.doc-1-CEBPA CEBPA
Study: PMC8503644
